# steroid receptor RNA activator RNA binding

Organism: Sus scrofa
Source: Gene Ontology annotations
Aspect: molecular function
Evidence codes: IEA electronic annotation

Binding to a steroid receptor RNA activator RNA (SRA). SRA enhances steroid hormone receptor transcriptional activity as an RNA transcript by an indirect mechanism that does not involve SRA-steroid receptor binding.

Genes annotated directly (2):
- SRA1 (steroid receptor RNA activator 1): enables, IEA
- PUS1 (pseudouridine synthase 1): enables, IEA

Identifier: GO:0002153
Synonyms: SRA binding
Parent terms: is a single-stranded RNA binding
